Organism: Homo sapiens
Source: Orphanet rare diseases and associated genes

Associated genes (1):
- MYCN (MYCN proto-oncogene, bHLH transcription factor): disease-causing germline mutation(s), PMID:18470948 PMID:15821734 PMID:20301770

Disease: Feingold syndrome type 1
A rare, genetic congenital malformation syndrome characterized by digital anomalies (shortening of the 2nd and 5th middle phalanx of the hand, clinodactyly of the 5th finger, syndactyly of toes 2-3 and/or 4-5, thumb hypoplasia), microcephaly, facial dysmorphism (short palpebral fissures and micrognathia), gastrointestinal atresia (primarily esophageal and/or duodenal), and mild-to-moderate learning disability.
Identifier: ORPHA:391641
Parent terms: is a Feingold syndrome
